GO term: arachidonate 15-lipoxygenase activity
Species: Pseudomonas aeruginosa PAO1
Database: Gene Ontology annotations
Description: Catalysis of the reaction: arachidonate + O2 = (5Z,8Z,11Z,13E)-(15S)-15-hydroperoxyicosa-5,8,11,13-tetraenoate.
Identifier: GO:0050473
Parent terms: is a oxidoreductase activity, acting on single donors with incorporation of molecular oxygen, incorporation of two atoms of oxygen
Aspect: molecular function
Evidence codes: EXP inferred from experiment; IEA electronic annotation

Genes annotated directly (1):
- PA1169 (arachidonate 15-lipoxygenase): enables, EXP PMID:14766977; EXP PMID:27500637; IEA
